Gene set: TG(20:3(5Z,8Z,11Z)/22:5(7Z,10Z,13Z,16Z,19Z)/22:4(7Z,10Z,13Z,16Z))
Species: Homo sapiens
Database: Harmonizome dataset HMDB Metabolites of Enzymes
Link: http://www.hmdb.ca/metabolites/HMDB51364
Set type: metabolite
Association: protein-metabolite associations by manual literature curation
Measurement: association by literature curation

Genes (34):
APOA4, MOGAT1, SLC27A1, LIPA, PNPLA4, CEL, LIPC, PNLIP, MOGAT2, PNPLA3, CPT1B, CETP, CPT2, CD36, LIPG, LPL, LIPF, APOA5, APOB, APOA1, PNLIPRP1, CES1, MOGAT3, P4HB, CPT1A,
MTTP, DGAT2, APOC3, LIPE, PNLIPRP2, PLB1, MGLL, APOE, DGAT1
